# rno-miR-451-3p

Organism: Rattus norvegicus
Source: miRDB v6.0
Method: targets predicted by MirTarget, scored from 50 to 100; a score above 80 is most likely real

Predicted targets, score 80 to 90 (33):
- Gys2 (glycogen synthase 2)
- Eya4 (EYA transcriptional coactivator and phosphatase 4)
- Ing2 (inhibitor of growth family, member 2)
- Rptor (regulatory associated protein of MTOR, complex 1)
- Gtpbp3 (GTP binding protein 3)
- Zdhhc6 (zDHHC palmitoyltransferase 6)
- Gpr165 (G protein-coupled receptor 165)
- Lrrtm2 (leucine rich repeat transmembrane neuronal 2)
- Pparg (peroxisome proliferator-activated receptor gamma)
- Ano1 (anoctamin 1)
- Mall (mal, T-cell differentiation protein-like)
- Slc18a1 (solute carrier family 18 member A1)
- Inpp5a (inositol polyphosphate-5-phosphatase A)
- Ctcf (CCCTC-binding factor)
- Prdm1 (PR/SET domain 1)
- Slc2a2 (solute carrier family 2 member 2)
- Smokl3 (sperm motility kinase like 3)
- Hsph1 (heat shock protein family H (Hsp110) member 1)
- Zfp26 (zinc finger protein 26)
- Proser1 (proline and serine rich 1)
- Nbn (nibrin)
- Atp5pb (ATP synthase peripheral stalk-membrane subunit b)
- Tcea1 (transcription elongation factor A1)
- Arl8b (ARF like GTPase 8B)
- Gcnt2 (glucosaminyl (N-acetyl) transferase 2)
- Sod2 (superoxide dismutase 2)
- Actr3 (actin related protein 3)
- Tmem182 (transmembrane protein 182)
- Nr3c1 (nuclear receptor subfamily 3, group C, member 1)
- Rab21 (RAB21, member RAS oncogene family)
- Lmtk2 (lemur tyrosine kinase 2)
- Timm23 (translocase of inner mitochondrial membrane 23)
- Unc13c (unc-13 homolog C)

Predicted targets, score 90 to 100 (16):
- Ppm1b (protein phosphatase, Mg2+/Mn2+ dependent, 1B)
- Ash1l (ASH1 like histone lysine methyltransferase)
- Pou3f2 (POU class 3 homeobox 2)
- Rit2 (Ras-like without CAAX 2)
- Slc8a1 (solute carrier family 8 member A1)
- Prkaca (protein kinase cAMP-activated catalytic subunit alpha)
- Ccdc148 (coiled-coil domain containing 148)
- Kcne3 (potassium voltage-gated channel subfamily E regulatory subunit 3)
- Dnajc19 (DnaJ heat shock protein family (Hsp40) member C19)
- Zfp189 (zinc finger protein 189)
- Rnf19a (ring finger protein 19A, RBR E3 ubiquitin protein ligase)
- Lamp1 (lysosome associated membrane protein 1)
- Ppp2r5e (protein phosphatase 2 regulatory subunit B', epsilon)
- Pdik1l (PDLIM1 interacting kinase 1 like)
- Mark2 (microtubule affinity regulating kinase 2)
- Dock7 (dedicator of cytokinesis 7)
